mmu-let-7a-5p (part 2 of 3)
Mus musculus, DIANA-TarBase v9

Targets supported by HITS-CLIP, continued:
Gsn, Gspt1, Gsr, Gss, Gsta3, Gsta4, Gstcd, Gstm1, Gstm5, Gstm7, Gsto1, Gstp1, Gstp3, Gstt1, Gstt3, Gstz1, Gtf2a1, Gtf2a2, Gtf2b, Gtf2e1, Gtf2f1, Gtf2f2, Gtf2h4, Gtf2i, Gtf3a,
Gtf3c2, Gtf3c3, Gtf3c4, Gtpbp1, Gtpbp10, Gtpbp2, Gtpbp8, Gtse1, Gucd1, Gucy1a1, Gucy1b1, Gucy2e, Guf1, Guk1, Gulo, Gusb, Gvin2, Gxylt1, Gyg1, Gys1, Gzf1, Gzma, Gzmb, H13, H1f0,
H1f2, H1f5, H2-Ab1, H2-D1, H2-DMa, H2-K1, H2-M3, H2-Ob, H2-T23, H2ac25, H2ac8, H2az1, H2az2, H2bc14, H2bc18, H2bc4, H3c14, H3c15, H3c2, H3f3b, H4c16, H6pd, Habp2, Habp4, Hacd2,
Hacd3, Hacl1, Hacl2, Hadh, Hadhb, Hagh, Hal, Hamp, Hand2, Hao1, Hapln1, Hapstr1, Harbi1, Hars1, Haspin, Hat1, Haus1, Haus3, Haus6, Havcr2, Hba-a1, Hba-a2, Hbb-bs, Hbegf, Hc,
Hccs, Hcfc2, Hcn1, Hcst, Hdac2, Hdac3, Hdac4, Hdac5, Hdac6, Hdac7, Hdac8, Hdc, Hdhd2, Hdhd5, Hdlbp, Heatr1, Heatr3, Heatr5a, Heca, Hectd1, Hectd2, Heg1, Helb, Hells, Helz,
Helz2, Herc1, Herc2, Herc3, Herc4, Herpud2, Hexa, Hexim1, Hey1, Hgd, Hgs, Hgsnat, Hhex, Hibadh, Hibch, Hic1, Hic2, Hid1, Hif1a, Hif3a, Hikeshi, Hilpda, Hinfp, Hint2, Hip1,
Hip1r, Hipk1, Hipk2, Hipk3, Hira, Hivep1, Hivep2, Hivep3, Hjurp, Hjv, Hk1, Hk2, Hmbox1, Hmbs, Hmcn1, Hmg20a, Hmg20b, Hmga1, Hmgb2, Hmgcl, Hmgcr, Hmgcs1, Hmgcs2, Hmgxb3, Hmgxb4,
Hmmr, Hmox1, Hmox2, Hnf1a, Hnf4a, Hnrnpa0, Hnrnpa2b1, Hnrnpab, Hnrnpc, Hnrnpd, Hnrnpdl, Hnrnph1, Hnrnph2, Hnrnpk, Hnrnpl, Hnrnpll, Hnrnpm, Hnrnpr, Hnrnpu, Hnrnpul1, Hnrnpul2, Hoga1, Homer1, Homer2, Hook1,
Hook3, Hp1bp3, Hpd, Hpf1, Hpgd, Hpgds, Hpn, Hprt1, Hps3, Hps5, Hpx, Hr, Hrc, Hrh3, Hs1bp3, Hs6st1, Hsbp1, Hsd11b1, Hsd17b10, Hsd17b11, Hsd17b12, Hsd17b13, Hsd17b2, Hsd17b4, Hsd3b2,
Hsd3b3, Hsd3b7, Hsdl1, Hsdl2, Hsf2, Hsh2d, Hsp90b1, Hspa14, Hspa2, Hspa4l, Hspa5, Hspa9, Hspb1, Hspb6, Hspb7, Hspb8, Hspd1, Hspg2, Hsph1, Htr1b, Htr2c, Htra2, Htt, Hus1, Huwe1,
Hyal1, Hyal2, Hyal6, Hycc1, Hycc2, Hykk, Hyls1, Hyou1, Iah1, Iars1, Iars2, Iba57, Ibtk, Ica1, Icam1, Icam4, Ice1, Ice2, Icos, Icosl, Id1, Id2, Id3, Id4, Ide,
Idh1, Idh2, Idh3a, Idh3b, Idh3g, Idnk, Ido2, Ids, Idua, Ier2, Ier3, Iffo2, Ifi203, Ifi206, Ifi207, Ifi208, Ifi209, Ifi213, Ifi27, Ifi27l2a, Ifi47, Ifih1, Ifitm2, Ifitm3, Ifnar1,
Ifnar2, Ifng, Ifngr2, Ifrd1, Ift172, Ift20, Ift25, Ift52, Ift56, Iftap, Igdcc3, Igdcc4, Igf1, Igf2bp3, Igf2r, Igfals, Igfbp1, Igfbp4, Igfbp5, Iglon5, Igsf11, Igsf6, Igsf8, Igsf9, Igtp,
Iigp1, Iigp1c, Ikbip, Ikbke, Ikbkg, Ikzf1, Ikzf2, Ikzf3, Ikzf4, Il10, Il10ra, Il10rb, Il12rb2, Il13, Il13ra1, Il17ra, Il17rd, Il18bp, Il18rap, Il1a, Il1b, Il1r2, Il1rap, Il1rn, Il2,
Il21, Il21r, Il22ra1, Il24, Il27ra, Il2ra, Il2rb, Il2rg, Il4ra, Il6ra, Il6st, Il7r, Ildr2, Ilf3, Ilk, Immt, Imp4, Impa2, Impact, Impdh1, Inafm2, Incenp, Inf2, Ing4, Ing5,
Inhca, Inip, Inka1, Inka2, Ino80, Ino80c, Ino80d, Ino80e, Inpp1, Inpp4a, Inpp4b, Inpp5a, Inpp5b, Inpp5f, Inpp5k, Inppl1, Insig1, Insig2, Insr, Ints1, Ints10, Ints11, Ints12, Ints14, Ints15,
Ints2, Ints3, Ints4, Ints5, Ints6, Ints6l, Ints7, Ints8, Invs, Ip6k1, Ip6k2, Ipcef1, Ipmk, Ipo11, Ipo4, Ipo5, Ipo7, Ipo8, Ipo9, Ippk, Iqcb1, Iqcc, Iqgap2, Iqsec1, Iqsec2,
Irak1, Irak2, Irak3, Irak4, Ireb2, Irf1, Irf2, Irf6, Irf7, Irf8, Irgm2, Irs1, Isca1, Isca2, Isg20l2, Islr, Isoc1, Isoc2a, Ist1, Isyna1, Itch, Itfg1, Itfg2, Itga1, Itga4,
Itga5, Itga6, Itga7, Itgal, Itgav, Itgb1, Itgb1bp2, Itgb2, Itgb5, Itgb7, Itgb8, Itih1, Itih2, Itih3, Itih4, Itih5, Itk, Itm2a, Itm2b, Itm2c, Itpkb, Itpr1, Itpr2, Itpr3, Itprid2,
Itprip, Itpripl1, Itpripl2, Itsn1, Itsn2, Ivd, Ivns1abp, Iyd, Jade1, Jade3, Jag1, Jag2, Jagn1, Jak1, Jak2, Jak3, Jakmip1, Jam2, Jarid2, Jcad, Jkamp, Jmjd1c, Jmjd6, Jmjd7, Jmjd8,
Jmy, Jph1, Jpt1, Jpt2, Jrkl, Jtb, Jun, Junb, Jund, Jup, Kalrn, Kank2, Kank3, Kansl1, Kansl1l, Kansl3, Kantr, Kars1, Kat14, Kat2a, Kat2b, Kat5, Kat6a, Kat6b, Katnal1,
Katnbl1, Kbtbd11, Kbtbd12, Kbtbd13, Kbtbd2, Kbtbd6, Kbtbd8, Kcna2, Kcnab2, Kcnb1, Kcnb2, Kcnc1, Kcnc4, Kcnd2, Kcnd3, Kcnh1, Kcnh2, Kcnh7, Kcnip2, Kcnj10, Kcnk10, Kcnk13, Kcnk3, Kcnk5, Kcnk6,
Kcnk9, Kcnn2, Kcnn4, Kcnq1, Kcnq3, Kcnq5, Kctd1, Kctd10, Kctd12, Kctd12b, Kctd16, Kctd2, Kctd20, Kctd21, Kctd3, Kctd5, Kctd9, Kdelr1, Kdm1a, Kdm1b, Kdm2a, Kdm2b, Kdm3a, Kdm3b, Kdm4a,
Kdm4b, Kdm4c, Kdm5a, Kdm5b, Kdm5c, Kdm5d, Kdm6b, Kdm7a, Kdr, Kdsr, Keap1, Keg1, Khdrbs1, Khk, Khnyn, Kidins220, Kif11, Kif13a, Kif13b, Kif14, Kif16b, Kif18a, Kif18b, Kif1a, Kif1b,
Kif1c, Kif20b, Kif21a, Kif21b, Kif22, Kif23, Kif24, Kif26b, Kif2a, Kif2c, Kif3a, Kif3b, Kif3c, Kif4, Kif5c, Kifap3, Kifc5b, Kitl, Klc1, Klc4, Klf10, Klf12, Klf13, Klf15, Klf3,
Klf4, Klf6, Klf7, Klf8, Klf9, Klhdc1, Klhdc10, Klhdc2, Klhdc4, Klhdc8a, Klhl11, Klhl12, Klhl15, Klhl2, Klhl20, Klhl21, Klhl23, Klhl24, Klhl25, Klhl28, Klhl3, Klhl30, Klhl31, Klhl38, Klhl40,
Klhl41, Klhl42, Klhl5, Klhl6, Klhl8, Klhl9, Klkb1, Kmo, Kmt2a, Kmt2c, Kmt2e, Kmt5a, Kmt5b, Kmt5c, Kng1, Knl1, Knop1, Knstrn, Kntc1, Kpna1, Kpna2, Kpna3, Kpna4, Kpna6, Kpnb1,
Kras, Krcc1, Kremen1, Kremen2, Kri1, Krit1, Krt17, Krt222, Krt7, Krtcap2, Ksr1, Kti12, Ktn1, Kxd1, Ky, Kyat1, Kyat3, Kynu, L1cam, L2hgdh, L3mbtl2, L3mbtl3, Lactb, Lad1, Lair1,
Lama1, Lama5, Lamb1, Lamb2, Lamc1, Lamc2, Lamp1, Lamp5, Lamtor5, Lap3, Laptm4a, Laptm4b, Larp1, Larp4, Larp4b, Larp7, Lars1, Lars2, Las1l, Lasp1, Lat, Lats1, Lax1, Lbh, Lbhd1,
Lbp, Lbr, Lcat, Lck, Lclat1, Lcmt1, Lcn2, Lcor, Lcorl, Lcp1, Lcp2, Ldaf1, Ldah, Ldb1, Ldb2, Ldb3, Ldha, Ldhb, Ldlr, Ldlrad3, Lef1, Lekr1, Lemd3, Leng8, Leprotl1,
Letm1, Letmd1, Lfng, Lgals1, Lgals3bp, Lgals8, Lgals9, Lgalsl, Lgi1, Lgi3, Lgmn, Lgr4, Lhfpl2, Lhpp, Lhx6, Lif, Lifr, Lig1, Lilrb4b, Lima1, Limch1, Limd1, Limd2, Limk2, Lims1,
Lims2, Lin37, Lin54, Lin7c, Lingo1, Lingo3, Lins1, Lipa, Lipe, Lipo3, Lipt2, Litaf, Llgl1, Llgl2, Lman1, Lman2, Lman2l, Lmbrd1, Lmbrd2, Lmcd1, Lmf2, Lmln, Lmna, Lmnb1, Lmnb2,
Lmo2, Lmo4, Lmo7, Lmod2, Lmtk2, Lnpk, Lnx2, Lonp1, Lonp2, Lonrf3, Lpar1, Lpar2, Lpar6, Lpcat1, Lpgat1, Lpin1, Lpin2, Lpl, Lpp, Lpxn, Lratd1, Lratd2, Lrba, Lrch3, Lrfn5,
Lrif1, Lrig1, Lrig2, Lrig3, Lrp1, Lrp10, Lrp12, Lrp5, Lrp6, Lrpap1, Lrpprc, Lrr1, Lrrc1, Lrrc14, Lrrc14b, Lrrc2, Lrrc28, Lrrc32, Lrrc40, Lrrc41, Lrrc42, Lrrc47, Lrrc4b, Lrrc4c, Lrrc57,
Lrrc58, Lrrc69, Lrrc7, Lrrc8a, Lrrc8b, Lrrc8c, Lrrc8d, Lrrcc1, Lrrfip1, Lrrn1, Lrrn3, Lrrtm3, Lrrtm4, Lrtm1, Lsamp, Lsg1, Lsm1, Lsm11, Lsm12, Lsm14a, Lsm14b, Lsm2, Lsm8, Lsr, Lss,
Lta4h, Ltap1, Ltb, Ltbp3, Ltbp4, Ltbr, Ltv1, Luc7l2, Luc7l3, Lurap1l, Luzp1, Lxn, Ly6a, Ly6c1, Ly6d, Ly6e, Ly75, Ly9, Lyn, Lynx1, Lypla1, Lypla2, Lyplal1, Lyrm1, Lyrm7,
Lyset, Lysmd3, Lysmd4, Lyst, Lztfl1, Lzts2, Lzts3, M6pr, Macir, Macrod1, Macroh2a1, Mad1l1, Mad2l1, Mad2l2, Madd, Maea, Maf, Maf1, Maff, Mafg, Mafk, Mag, Maged1, Maged2, Magee1,
Magi2, Magi3, Magohb, Magt1, Maip1, Mak16, Mal2, Malrd1, Malsu1, Malt1, Maml1, Maml3, Man1a, Man1a2, Man2a2, Man2b1, Man2b2, Man2c1, Manea, Maneal, Maob, Map1a, Map1b, Map1lc3b, Map2,
Map2k1, Map2k4, Map2k6, Map2k7, Map3k1, Map3k11, Map3k12, Map3k13, Map3k2, Map3k20, Map3k21, Map3k3, Map3k5, Map3k7, Map3k8, Map3k9, Map4, Map4k1, Map4k2, Map4k3, Map4k4, Map4k5, Map6, Map7, Map7d1,
Map9, Mapda, Mapk1, Mapk10, Mapk14, Mapk1ip1l, Mapk3, Mapk6, Mapk7, Mapk8, Mapk8ip2, Mapk8ip3, Mapkap1, Mapkapk3, Mapkbp1, Mapre1, Mapre2, Mapre3, Mapt, Marchf2, Marchf6, Marchf7, Marchf8, Marchf9, Marcks,
Marcksl1, Marf1, Mark4, Mars2, Marveld1, Marveld2, Maskbp3, Masp1, Masp2, Mast2, Mast3, Mast4, Mastl, Mat1a, Mat2a, Mat2b, Matcap1, Matr3, Mau2, Mavs, Maz, Mb21d2, Mbd1, Mbd2, Mbd5,
Mbd6, Mbnl1, Mbnl2, Mbnl3, Mboat1, Mboat2, Mboat7, Mbp, Mbtd1, Mbtps2, Mcat, Mcc, Mccc1, Mccc2, Mcee, Mcf2l, Mcfd2, Mcm10, Mcm2, Mcm3, Mcm3ap, Mcm5, Mcm6, Mcm7, Mcm8,
Mcm9, Mcmbp, Mcoln1, Mcrip2, Mctp1, Mcur1, Mdc1, Mdfic, Mdh1, Mdh2, Mdm2, Mdm4, Mdn1, Mdp1, Me1, Me2, Me3, Meaf6, Meak7, Mecp2, Med10, Med12, Med12l, Med13, Med14,
Med15, Med16, Med17, Med20, Med23, Med24, Med26, Med28, Med29, Med31, Med6, Med7, Med8, Med9, Mef2a, Mef2c, Mef2d, Megf9, Meis2, Meis3, Melk, Memo1, Men1, Meox1, Mepce,
Mest, Met, Metap1, Metap1d, Metap2, Metrnl, Mettl1, Mettl14, Mettl16, Mettl25, Mettl28, Mettl3, Mettl4, Mettl6, Mettl9, Mex3a, Mex3c, Mfap3, Mfap3l, Mfap4, Mff, Mfge8, Mfhas1, Mfn1, Mfn2,
Mfsd1, Mfsd12, Mfsd2a, Mfsd6, Mfsd8, Mga, Mgam, Mgarp, Mgat1, Mgat2, Mgat4a, Mgat4b, Mgat5, Mgll, Mgrn1, Mgst1, Mia2, Mia3, Mib1, Mical1, Mical2, Mical3, Micall1, Micall2, Micos13,
Micu1, Micu2, Micu3, Mid1ip1, Mid2, Mideas, Midn, Mief1, Mier1, Mier3, Mif4gd, Miga1, Miga2, Mill2, Milr1, Mims1, Mindy2, Mindy3, Minpp1, Mipep, Mis18a, Mis18bp1, Mitf, Mki67, Mknk2,
Mkrn1, Mkrn3, Mlec, Mlf1, Mlh1, Mlh3, Mllt10, Mllt3, Mllt6, Mlst8, Mlxip, Mlxipl, Mlycd, Mmaa, Mmd, Mmgt1, Mmp11, Mmp14, Mmp15, Mmp19, Mmp24os1, Mms19, Mms22l, Mmut, Mn1,
Mnat1, Mnt, Mob1a, Mob1b, Mob3a, Mob3b, Mob3c, Mobp, Mocos, Mocs1, Mogs, Mon1b, Mon2, Morf4l2, Morn4, Mosmo, Mospd3, Mov10, Mpdu1, Mpdz, Mpeg1, Mpi, Mpp1, Mpp2, Mpp7,
Mpst, Mpzl2, Mr1, Mrc1, Mrfap1, Mrgbp, Mrm1, Mroh1, Mroh8, Mrpl10, Mrpl13, Mrpl15, Mrpl17, Mrpl19, Mrpl20, Mrpl21, Mrpl3, Mrpl32, Mrpl34, Mrpl35, Mrpl37, Mrpl38, Mrpl39, Mrpl4, Mrpl40,
Mrpl44, Mrpl49, Mrpl50, Mrpl55, Mrpl58, Mrps16, Mrps2, Mrps22, Mrps23, Mrps24, Mrps26, Mrps30, Mrps35, Mrps5, Mrps7, Mrps9, Mrs2, Mrtfa, Mrtfb, Ms4a14, Ms4a4b, Ms4a4c, Ms4a4d, Ms4a6b, Ms4a6d,
Ms4a7, Msantd4, Msc, Msh2, Msh3, Msh6, Msl1, Msl2, Msl3, Msl3l2, Msmo1, Msn, Msr1, Msrb1, Msrb2, Msrb3, Mss51, Mst1, Mt1, Mt2, Mta2, Mta3, Mtap, Mtarc1, Mtarc2,
Mtbp, Mtch1, Mtcl2, Mterf1a, Mterf2, Mterf3, Mterf4, Mtf1, Mtfmt, Mtfp1, Mtfr1, Mtfr1l, Mtg1, Mthfsd, Mthfsl, Mtif3, Mtmr1, Mtmr10, Mtmr12, Mtmr2, Mtmr3, Mtmr4, Mtmr6, Mtmr7, Mtnap1,
Mto1, Mtpap, Mtpn, Mtr, Mtres1, Mtss1, Mttp, Mtus1, Mtus2, Mtx2, Muc2, Mug1, Mul1, Mup11, Mup17, Mup3, Mup4, Mvd, Mvp, Mxd1, Mxd3, Mxd4, Mxi1, Myadm, Myb,
Mybl1, Mybpc3, Myc, Mycbp, Mycbp2, Mydgf, Myg1, Myh10, Myh11, Myh14, Myh6, Myh7, Myh9, Myl12a, Myl6, Mylk, Mylk3, Mylk4, Mynn, Myo10, Myo16, Myo18a, Myo18b, Myo1b, Myo1c,
Myo1d, Myo1e, Myo1f, Myo1g, Myo5a, Myo5b, Myo9a, Myo9b, Myocd, Myof, Myom1, Myom2, Myorg, Myot, Mypn, Mypop, Myrf, Mysm1, N4bp1, N4bp2, N4bp2l1, N4bp2l2, Naa10, Naa12, Naa15,
Naa20, Naa25, Naa30, Naa35, Naa50, Naa60, Naaa, Nab1, Nab2, Nabp1, Naca, Nacad, Nacc1, Nadk, Nae1, Nagk, Naglu, Naif1, Nalf1, Nampt, Nanos1, Nans, Nap1l1, Nap1l4, Napa,
Naprt, Nars2, Nat8f2, Nat8f4, Natd1, Nav1, Nav2, Nav3, Naxe, Nbas, Nbea, Nbeal1, Nbeal2, Nbn, Nbr1, Ncald, Ncam1, Ncam2, Ncan, Ncapd3, Ncapg, Ncapg2, Ncaph, Ncaph2, Ncbp1,
Nceh1, Ncf4, Nck1, Nck2, Nckap1, Nckap1l, Nckipsd, Ncln, Ncoa1, Ncoa2, Ncoa3, Ncoa4, Ncoa6, Ncoa7, Ncor1, Ncor2, Ncs1, Ncstn, Ndc1, Ndel1, Ndfip1, Ndfip2, Ndor1, Ndrg1, Ndrg2,
Ndrg3, Ndrg4, Ndst1, Ndst2, Ndst3, Ndufa10, Ndufa11, Ndufa13, Ndufa2, Ndufa3, Ndufa5, Ndufa6, Ndufa8, Ndufa9, Ndufaf1, Ndufaf4, Ndufaf5, Ndufaf6, Ndufaf7, Ndufb10, Ndufb2, Ndufb5, Ndufb9, Ndufc1, Ndufs1,
Ndufs4, Ndufs6, Ndufs8, Ndufv1, Ndufv2, Ndufv3, Neb, Nebl, Necap1, Nectin1, Nectin3, Nectin4, Nedd4l, Nedd9, Nefm, Nek1, Nek2, Nek6, Nek7, Nek9, Nelfb, Nelfcd, Nelfe, Nell2, Nemf,
Nemp1, Nemp2, Net1, Neto1, Neu3, Neurl1b, Neurl4, Neurod1, Nexn, Nf2, Nfam1, Nfatc1, Nfatc2, Nfatc2ip, Nfe2l2, Nfia, Nfib, Nfic, Nfil3, Nfix, Nfkb1, Nfkb2, Nfkbib, Nfkbie, Nfkbiz,
Nfrkb, Nfs1, Nfx1, Nfxl1, Nfya, Nfyb, Ngdn, Ngly1, Ngrn, Nherf1, Nherf2, Nhlh2, Nhlrc2, Nhsl3, Niban1, Niban2, Nid1, Nid2, Nifk, Nin, Ninj1, Nipa1, Nipa2, Nipal1, Nipbl,
Nipsnap1, Nipsnap2, Nipsnap3b, Nkap, Nkiras1, Nkiras2, Nkrf, Nktr, Nlgn1, Nlgn2, Nlgn3, Nlk, Nlrc3, Nlrc5, Nlrp10, Nlrp6, Nlrx1, Nmd3, Nme1-nme2, Nme2, Nme4, Nme6, Nme7, Nmnat1, Nmrk2,
Nmt1, Nmt2, Nnmt, Nnt, Noc2l, Noct, Nod1, Nod2, Nol10, Nol11, Nol12, Nol4l, Nol8, Nol9, Nolc1, Nom1, Nono, Nop14, Nop2, Nop56, Nop58, Nop9, Nopchap1, Nos2, Nos3,
Notch1, Notch2, Notch3, Notch4, Npas4, Npat, Npc1, Npc2, Npepl1, Npepps, Nphp3, Nploc4, Nppa, Nppb, Nprl2, Nprl3, Nptn, Nqo2, Nr0b2, Nr1d1, Nr1d2, Nr1h4, Nr2c2, Nr2f2, Nr3c1,
Nr4a1, Nr4a2, Nr4a3, Nr5a2, Nr6a1, Nrap, Nras, Nrbp1, Nrde2, Nrep, Nrf1, Nrip1, Nrm, Nrn1, Nrp1, Nrp2, Nrros, Nrsn1, Nrxn1, Nsd2, Nsd3, Nsf, Nsfl1c, Nsg2, Nsmaf,
Nsmce1, Nsmf, Nsun2, Nsun3, Nsun4, Nsun5, Nsun6, Nt5c3, Nt5dc1, Nt5dc3, Nt5e, Ntm, Ntn1, Ntng2, Ntrk2, Nuak2, Nub1, Nubp1, Nucb1, Nucleolin, Nudcd1, Nudcd2, Nudcd3, Nudt12, Nudt16l1,
Nudt18, Nudt19, Nudt3, Nudt4, Nudt5, Nuf2, Numa1, Nup107, Nup133, Nup153, Nup155, Nup160, Nup188, Nup205, Nup210, Nup214, Nup37, Nup58, Nup62, Nup88, Nup93, Nup98, Nusap1, Nwd2, Nxf1,
Nxn, Nxpe2, Nxt2, Nyap2, Oaf, Oas1g, Oas3, Oasl2, Oat, Obi1, Obscn, Obsl1, Ociad2, Ocln, Odf2l, Odr4, Oga, Ogdh, Ogdhl, Ogfr, Ogt, Oit3, Ola1, Oma1, Onecut1,
Onecut2, Opa1, Oplah, Opn4, Optn, Or5v1b, Orai1, Orc2, Orc3, Orc4, Orc5, Orc6, Ormdl1, Ormdl2, Os9, Osbp, Osbp2, Osbpl11, Osbpl1a, Osbpl2, Osbpl3, Osbpl5, Osbpl8, Osbpl9, Oser1,
Osgin2, Osm, Ostf1, Ostm1, Otc, Otud1, Otud4, Otud5, Otud7b, Otx1, Oxa1l, Oxct1, Oxr1, Oxsm, Oxsr1, P2rx4, P2ry1, P2ry10, P2ry10b, P2ry13, P2ry14, P2ry2, P2ry6, P3h1, P3h4,
P4ha1, P4ha2, P4hb, Pa2g4, Pabir1, Pabpc1, Pabpc4l, Pacs1, Pacs2, Pacsin2, Padi2, Padi3, Paf1, Pafah1b1, Pafah1b2, Pafah1b3, Pag1, Pagr1a, Pagr1b, Pah, Paics, Paip2, Paip2b, Pak1ip1, Pak2,
Pak6, Pakap, Pald1, Palld, Palmd, Pals1, Pals2, Pam, Pan2, Pan3, Pank1, Pank2, Panx1, Panx2, Papln, Papola, Papolg, Papss1, Papss2, Paqr4, Paqr7, Paqr8, Paqr9, Pard3, Pard6b,
Parg, Park7, Parm1, Parn, Parp1, Parp10, Parp11, Parp12, Parp14, Parp16, Parp2, Parp3, Parp4, Parp6, Parp8, Parp9, Pars2, Parva, Parvb, Parvg, Patj, Patz1, Paxip1, Pbrm1, Pbx1,
Pbx2, Pbx3, Pbxip1, Pcbd1, Pcbd2, Pcbp1, Pcbp2, Pcbp4, Pcca, Pccb, Pcdh1, Pcdh10, Pcdh19, Pcdh7, Pcdh9, Pcdhac2, Pcdhga1, Pcdhga10, Pcdhga11, Pcdhga12, Pcdhga2, Pcdhga3, Pcdhga4, Pcdhga5, Pcdhga6,
Pcdhga7, Pcdhga8, Pcdhga9, Pcdhgb1, Pcdhgb2, Pcdhgb4, Pcdhgb5, Pcdhgb6, Pcdhgb7, Pcdhgb8, Pcdhgc3, Pcdhgc4, Pcdhgc5, Pced1a, Pced1b, Pcf11, Pcgf3, Pcgf5, Pcgf6, Pcid2, Pcif1, Pck1, Pclaf, Pclo, Pcm1,
Pcmt1, Pcmtd1, Pcmtd2, Pcna, Pcnt, Pcnx1, Pcnx3, Pcnx4, Pcp4l1, Pcsk1n, Pcsk4, Pcsk7, Pcsk9, Pctp, Pcx, Pcyox1, Pcyt1a, Pcyt2, Pdcd1, Pdcd10, Pdcd11, Pdcd4, Pdcd6ip, Pdcd7, Pde12,
Pde2a, Pde3a, Pde3b, Pde4a, Pde4b, Pde4d, Pde4dip, Pde6d, Pde7a, Pde8a, Pdgfb, Pdgfd, Pdgfra, Pdha1, Pdhb, Pdia3, Pdia4, Pdia6, Pdik1l, Pdk1, Pdk2, Pdk4, Pdlim1, Pdlim5, Pdp1,
Pdpk1, Pdpr, Pdrg1, Pds5b, Pdss1, Pdxdc1, Pdxk, Pdzd11, Pdzd2, Pdzd8, Pdzk1, Pea15a, Peak1, Pebp1, Pecam1, Pecr, Pef1, Peg10, Peg3, Peli1, Peli2, Pemt, Penk, Per1, Per2,
Per3, Perp, Pes1, Pet100, Pex10, Pex11a, Pex13, Pex14, Pex16, Pex19, Pex26, Pex3, Pex5, Pex6, Pex7, Pf4, Pfas, Pfdn2, Pfkfb2, Pfkfb3, Pfkfb4, Pfkm, Pfkp, Pfn1, Pgap1,
Pgap2, Pgap3, Pgap4, Pgap6, Pgcka1, Pgd, Pggt1b, Pgk1, Pglyrp1, Pgm1, Pgm2, Pgm2l1, Pgm3, Pgm5, Pgp, Pgrmc1, Pgrmc2, Pgs1, Phactr1, Phactr2, Phactr3, Phactr4, Phaf1, Phb2, Phc2,
Phc3, Phf1, Phf10, Phf12, Phf13, Phf14, Phf2, Phf20l1, Phf21a, Phf3, Phf5a, Phf6, Phf8, Phip, Phka1, Phkg2, Phlda1, Phldb1, Phldb2, Phlpp1, Phlpp2, Phospho1, Phrf1, Phtf1, Phtf2,
Phyh, Phyhd1, Pi4k2a, Pi4ka, Pi4kb, Pianp, Pias1, Pias2, Pias3, Pias4, Pibf1, Pidd1, Pif1, Piga, Pigc, Pigf, Pign, Pigo, Pigq, Pigr, Pigs, Pigt, Pigu, Pigv, Pigw,
Pigx, Pik3ap1, Pik3c2a, Pik3c2b, Pik3c3, Pik3ca, Pik3cb, Pik3cd, Pik3cg, Pik3ip1, Pik3r1, Pik3r4, Pik3r5, Pikfyve, Pink1, Pip4k2a, Pip4k2b, Pip4p2, Pip5k1a, Pip5k1b, Pisd, Pithd1, Pitpna, Pitpnc1, Pitpnm1,
Pitpnm2, Pitrm1, Piwil2, Pja1, Pja2, Pkd1, Pkd2, Pkdcc, Pkia, Pkib, Pkm, Pkn1, Pkp2, Pkp4, Pla1a, Pla2g12a, Pla2g12b, Pla2g15, Pla2g5, Pla2r1, Plaa, Plaat3, Plag1, Plagl1, Plagl2,
Plau, Plaur, Plcb1, Plcb3, Plcb4, Plcd1, Plcd3, Plce1, Plcg1, Plcg2, Plch2, Plcl1, Plcl2, Plcxd1, Plcxd2, Pld1, Pld2, Pld3, Pld4, Plec, Plek, Plekha1, Plekha2, Plekha3, Plekha5,
Plekha6, Plekha8, Plekhb2, Plekhf1, Plekhf2, Plekhg3, Plekhg5, Plekhj1, Plekhm1, Plekhm2, Plekhm3, Plekho1, Plekho2, Plet1, Plg, Plin2, Plin3, Plin4, Plin5, Plk1, Plk2, Plk3, Plk4, Pllp, Pln,
Plod2, Plod3, Plp1, Plpbp, Plpp1, Plpp3, Plpp5, Plpp6, Plppr4, Plrg1, Pls3, Plscr3, Pltp, Plvap, Plxdc1, Plxna1, Plxna2, Plxna4, Plxnb1, Plxnb2, Pm20d1, Pm20d2, Pmaip1, Pmepa1, Pml,
Pmp22, Pmpcb, Pms1, Pms2, Pnck, Pnisr, Pnkp, Pnn, Pno1, Pnpla2, Pnpla7, Pnpla8, Pnpo, Pnrc1, Pnrc2, Poc1a, Pofut1, Pofut4, Pogk, Poglut1, Pogz, Pola1, Pola2, Polb, Pold3,
Poldip3, Pole, Polg, Poli, Polk, Polm, Polq, Polr1a, Polr1e, Polr1has, Polr2b, Polr2d, Polr2f, Polr2g, Polr2m, Polr3a, Polr3c, Polr3e, Polr3g, Polr3k, Polrmt, Pom121, Pomk, Pon2, Pon3,
Popdc2, Por, Postn, Pot1a, Pot1b, Pou2f1, Pou2f2, Pou3f3, Pou6f1, Ppa2, Ppara, Ppard, Pparg, Ppargc1a, Ppargc1b, Ppat, Ppfia1, Ppfibp1, Ppfibp2, Ppid, Ppie, Ppif, Ppig, Ppil1, Ppil6,
Ppip5k2, Ppm1a, Ppm1b, Ppm1d, Ppm1e, Ppm1g, Ppm1h, Ppm1k, Ppm1l, Ppme1, Ppp1ca, Ppp1cb, Ppp1r10, Ppp1r12a, Ppp1r12b, Ppp1r13b, Ppp1r15a, Ppp1r16b, Ppp1r18, Ppp1r2, Ppp1r3a, Ppp1r3b, Ppp1r3c, Ppp1r3d, Ppp1r3g,
Ppp2ca, Ppp2cb, Ppp2r1a, Ppp2r1b, Ppp2r2a, Ppp2r3a, Ppp2r3c, Ppp2r5a, Ppp2r5c, Ppp2r5d, Ppp2r5e, Ppp3ca, Ppp3cb, Ppp3cc, Ppp3r1, Ppp4c, Ppp4r2, Ppp4r3a, Ppp4r3b, Ppp4r4, Ppp5c, Ppp6c, Ppp6r1, Ppp6r2, Ppp6r3,
Pprc1, Ppt1, Ppt2, Pptc7, Ppwd1, Pqbp1, Pradc1, Prag1, Pramel12, Prcc, Prdm1, Prdm10, Prdm16, Prdm2, Prdm4, Prdx2, Prdx3, Prdx4, Prdx5, Prdx6, Preb, Prelid2, Prelid3b, Prelp, Prep,
Prex1, Prf1, Prickle1, Prickle2, Prickle3, Prim1, Prim2, Primpol, Prkaa2, Prkab1, Prkaca, Prkacb, Prkag1, Prkag2, Prkar1a, Prkar2a, Prkca, Prkcd, Prkce, Prkch, Prkcq, Prkcsh, Prkd2, Prkd3, Prkdc,
Prkg1, Prlr, Prmt1, Prmt5, Prmt6, Prmt7, Prmt9, Prnp, Prob1, Proc, Pros1, Proser1, Prox1, Proz, Prpf18, Prpf19, Prpf3, Prpf31, Prpf38b, Prpf39, Prpf4, Prpf40a, Prpf4b, Prpf6, Prps1,
Prps1l3, Prps2, Prr11, Prr12, Prr13, Prr14, Prr14l, Prr18, Prr3, Prr36, Prr5, Prrc1, Prrc2a, Prrc2b, Prrc2c, Prrg4, Prrt1, Prrx1, Prss53, Prtg, Prune1, Prune2, Prxl2c, Psap, Psat1,
Psd3, Psd4, Psen2, Psenen, Psip1, Pskh1, Psma1, Psma2, Psma6, Psma7, Psmb1, Psmb10, Psmb2, Psmb4, Psmb5, Psmb6, Psmb7, Psmb8, Psmb9, Psmc1, Psmc2, Psmc3, Psmc4, Psmc5, Psmc6,
Psmd1, Psmd12, Psmd13, Psmd14, Psmd3, Psmd4, Psmd5, Psmd6, Psmd7, Psmd8, Psme2b, Psme3, Psme3ip1, Psme4, Psmg1, Pspc1, Psrc1, Pstk, Pstpip2, Ptafr, Ptar1, Ptbp1, Ptbp2, Ptbp3, Ptcd1,
Ptcd2, Ptcd3, Ptch1, Ptchd1, Ptdss1, Ptdss2, Pten, Pter, Ptgds, Ptger2, Ptger4, Ptges3, Ptges3l, Ptgfrn, Ptgr1, Ptgr2, Ptgr3, Ptk2, Ptk2b, Ptn, Ptov1, Ptp4a1, Ptp4a2, Ptp4a3, Ptpa,
Ptpdc1, Ptpn1, Ptpn11, Ptpn12, Ptpn2, Ptpn21, Ptpn22, Ptpn23, Ptpn3, Ptpn4, Ptpn6, Ptpn7, Ptpn9, Ptpra, Ptprb, Ptprc, Ptprd, Ptprf, Ptprg, Ptprj, Ptprk, Ptprm, Ptpro, Ptprs, Ptpru,
Ptprz1, Ptrh2, Pttg1ip, Puf60, Pum1, Pum2, Pura, Purb, Pus1, Pus10, Pus3, Pvr, Pwp1, Pwp2, Pwwp2a, Pxdc1, Pxdn, Pxk, Pxmp2, Pxmp4, Pxn, Pycr3, Pygb, Pygl, Pygm,
Pygo1, Pygo2, Pym1, Pzp2, Qars1, Qdpr, Qki, Qng1, Qrich1, Qsox1, R3hcc1l, R3hdm1, R3hdm2, R3hdm4, Rab10, Rab11a, Rab11fip1, Rab11fip2, Rab11fip4, Rab11fip5, Rab12, Rab14, Rab18, Rab1a, Rab1b,
Rab21, Rab22a, Rab23, Rab24, Rab27a, Rab28, Rab29, Rab2b, Rab30, Rab31, Rab32, Rab33b, Rab35, Rab39a, Rab3a, Rab40c, Rab4b, Rab5b, Rab5c, Rab5if, Rab6a, Rab7, Rab7b, Rab8b, Rabac1,
Rabep1, Rabepk, Rabgap1, Rabgap1l, Rabggta, Rabggtb, Rac1, Rac2, Racgap1, Rad1, Rad21, Rad50, Rad51ap1, Rad54b, Rad54l2, Rae1, Raet1e, Raf1, Rai1, Rai2, Ralb, Ralbp1, Ralgapa1, Ralgapa2, Ralgapb,
Ralgps1, Ralgps2, Raly, Ran, Ranbp1, Ranbp10, Ranbp2, Ranbp9, Rangap1, Rap1b, Rap1gds1, Rap2a, Rap2c, Rapgef1, Rapgef2, Rapgef3, Rapgef4, Rapgef5, Rapgef6, Raph1, Rara, Rarb, Rarg, Rarres2, Rars1,
Rars2, Rasa1, Rasa2, Rasa3, Rasa4, Rasal2, Rasal3, Rasgef1b, Rasgrf2, Rasgrp1, Rasgrp3, Rasl10b, Rasl11b, Rassf1, Rassf2, Rassf3, Rassf4, Rassf5, Rassf7, Rb1, Rb1cc1, Rbak, Rbbp4, Rbbp5, Rbbp6,
Rbbp7, Rbbp8, Rbbp9, Rbck1, Rbfa, Rbfox2, Rbfox3, Rbl1, Rbm10, Rbm12, Rbm12b1, Rbm12b2, Rbm15, Rbm15b, Rbm20, Rbm22, Rbm24, Rbm25, Rbm26, Rbm27, Rbm28, Rbm3, Rbm33, Rbm38, Rbm39,
Rbm4, Rbm41, Rbm45, Rbm47, Rbm48, Rbm5, Rbm6, Rbms1, Rbms2, Rbmxl1, Rbp4, Rbp7, Rbpj, Rbpms, Rbpms2, Rbsn, Rc3h1, Rc3h2, Rcan1, Rcan2, Rcan3, Rcbtb1, Rcc1, Rcc2, Rchy1,
Rcn2, Rcor1, Rcsd1, Rdh10, Rdh11, Rdh13, Rdh16f1, Rdh5, Rdm1, Rdx, Recql, Reep1, Reep3, Reep4, Reep5, Reep6, Rela, Rell1, Reln, Repin1, Reps1, Reps2, Rer1, Rere, Resf1,
Rest, Retreg1, Retreg2, Retreg3, Retsat, Rev1, Rexo2, Rexo4, Rfc1, Rfc2, Rfc3, Rfesd, Rffl, Rfk, Rfng, Rft1, Rftn1, Rfwd3, Rfx1, Rfx3, Rfx5, Rfxap, Rgcc, Rgl1, Rgl2,
Rgma, Rgmb, Rgp1, Rgs12, Rgs16, Rgs2, Rgs3, Rgs5, Rgs7bp, Rhbdd1, Rhbdd2, Rhbdf2, Rhd, Rhno1, Rhoa, Rhob, Rhobtb1, Rhobtb2, Rhof, Rhog, Rhoq, Rhot1, Rhot2, Ribc1, Ric8a,
Ric8b, Rif1, Rigi, Rilp, Rilpl1, Rimoc1, Rin3, Rinl, Riok1, Riok2, Riok3, Riox1, Ripk1, Ripor1, Ripor2, Rlf, Rlim, Rmdn1, Rmdn2, Rmnd5a, Rmnd5b, Rmp24, Rnasek, Rnasel, Rnd3,
Rnf10, Rnf103, Rnf11, Rnf111, Rnf113a1, Rnf113a2, Rnf114, Rnf115, Rnf121, Rnf123, Rnf125, Rnf128, Rnf13, Rnf138, Rnf139, Rnf14, Rnf141, Rnf144a, Rnf145, Rnf146, Rnf149, Rnf152, Rnf167, Rnf168, Rnf169,
Rnf180, Rnf181, Rnf185, Rnf187, Rnf19a, Rnf19b, Rnf2, Rnf20, Rnf207, Rnf213, Rnf214, Rnf215, Rnf216, Rnf217, Rnf220, Rnf24, Rnf25, Rnf31, Rnf34, Rnf38, Rnf39, Rnf4, Rnf40, Rnf44, Rnf5,
Rnf6, Rnf7, Rnf7l, Rnf8, Rnft1, Rnh1, Rnpep, Rnpepl1, Ro60, Robo1, Robo2, Rock2, Ror1, Rora, Rorc, Rp2, Rp9, Rpa1, Rpa2, Rpa3, Rpap1, Rpap2, Rpf1, Rph3a, Rpia
